# mesenchymal stem cell differentiation

Organism: Macaca mulatta
Source: Gene Ontology annotations
Aspect: biological process
Evidence codes: IEA electronic annotation

The process in which a relatively unspecialized cell acquires specialized features of a mesenchymal stem cell. A mesenchymal stem cell is a cell that retains the ability to divide and proliferate throughout life to provide progenitor cells that can differentiate into specialized mesenchymal cells.

Genes annotated directly (1):
- CTNNB1 (catenin beta 1): involved in, IEA

Identifier: GO:0072497
Parent terms: is a stem cell differentiation
